Organism: Homo sapiens
Source: Harmonizome dataset DisGeNET Gene-Disease Associations
Set type: disease
Association: gene-disease associations curated from genetic association studies
Measurement: genetic association by data aggregation from genome-wide association and other genetic association studies

Genes (16):
- PDCD1 (programmed cell death 1)
- SNCA (synuclein alpha)
- SPATA2 (spermatogenesis associated 2)
- RPL17 (ribosomal protein L17)
- SERPINA7 (serpin family A member 7)
- CASP8 (caspase 8)
- FGFR1 (fibroblast growth factor receptor 1)
- CDKN2A (cyclin dependent kinase inhibitor 2A)
- RPL17-C18orf32 (RPL17-C18orf32 readthrough)
- CD274 (CD274 molecule)
- EGFR (epidermal growth factor receptor)
- SLPI (secretory leukocyte peptidase inhibitor)
- TNFRSF10B (TNF receptor superfamily member 10b)
- ALB (albumin)
- KRAS (KRas proto-oncogene, GTPase)
- PIK3CA (phosphatidylinositol-4,5-bisphosphate 3-kinase catalytic subunit alpha)

Gene set: Metastatic Head And Neck Squamous Cell Carcinoma
Link: https://www.disgenet.org/browser/0/1/0/C0744620
